# hsa-miR-3676

Organism: Homo sapiens
Source: Harmonizome dataset TargetScan Predicted Conserved microRNA Targets
Set type: microRNA
Association: target gene-microRNA associations predicted using conserved miRNA seed sequences
Measurement: association by computational motif search

Genes (13):
- CPEB1 (cytoplasmic polyadenylation element binding protein 1)
- MARK2 (microtubule affinity regulating kinase 2)
- JUNB (JunB proto-oncogene, AP-1 transcription factor subunit)
- NCS1 (neuronal calcium sensor 1)
- TRAF7 (TNF receptor associated factor 7)
- UBE2R2 (ubiquitin conjugating enzyme E2 R2)
- SAR1A (secretion associated Ras related GTPase 1A)
- ANKRD17 (ankyrin repeat domain 17)
- GABBR2 (gamma-aminobutyric acid type B receptor subunit 2)
- PTCH1 (patched 1)
- SRM (spermidine synthase)
- ZFHX4 (zinc finger homeobox 4)
- SLC22A3 (solute carrier family 22 member 3)

Link: http://www.targetscan.org/cgi-bin/targetscan/vert_70/targetscan.cgi?mirg=hsa-miR-3676
